Kinase: CAMK1G (calcium/calmodulin dependent protein kinase IG)
Organism: Homo sapiens
Source: KEA3, prePPI library
Content: binding partners predicted by PrePPI

Interacting proteins (181):
ABL1, AKT1, AKT3, ALK, APP, ARAF, ATM, AURKC, BMPR2, BMX, BRSK1, BRSK2, BTK, CALML3, CAMK1, CAMK1D, CAMK1G, CAMK2A, CAMK2B, CAMK2D, CAMK2G, CAMKK1, CAMKK2, CAMKV, CASK,
CCND1, CCND3, CDC42BPA, CDC42BPG, CDC45, CDK1, CDK14, CDK15, CDK2, CDK4, CDK5R1, CDKL1, CDKN2D, CHEK1, CHUK, COBL, CSNK1A1, CSNK1E, CSNK2A1, CSNK2A2, CSNK2A3, DAPK1, DCLK2, DYRK1A, DYRK1B,
DYRK2, DYRK3, DYRK4, EGFR, EP300, EPHA5, EPHA7, ERBB3, FES, FGFR1, FGFR2, FGFR3, GRB2, GRK2, GRK5, GRK6, GSK3A, GSK3B, HDAC1, HDAC4, HIPK2, HSP90AA1, HSP90AB1, IGF1R, ILK,
IRAK1, JAK1, JAK3, KALRN, KIT, KSR1, LATS2, LCK, LIMK1, LIMK2, LTK, LYN, MADD, MAP2K7, MAP3K1, MAP3K10, MAP3K11, MAP3K14, MAP3K3, MAP3K8, MAP3K9, MAP4K1, MAPK1, MAPK10, MAPK11,
MAPK12, MAPK13, MAPK14, MAPK15, MAPK3, MAPK4, MAPK7, MAPK8, MAPK8IP1, MAPK8IP3, MAPK9, MAPKAPK2, MARK2, MAST1, MATK, MMS19, MYC, MYLK, MYLK2, MYO3B, NEDD4, NEDD4L, NEK9, NTRK2, NTRK3,
NYAP1, PAK1, PAK2, PAK3, PAK4, PDGFRB, PDPK1, PHKG2, PKM, PKMYT1, PLK1, PLK5, PPFIA4, PRKAA1, PRKACA, PRKACB, PRKACG, PRKAR1A, PRKAR1B, PRKAR2A, PRKCA, PRKCB, PRKCE, PRKCG, PRKCH,
PRKCQ, PRKCZ, PRKD1, PRKG2, PTK2B, PTK6, PTPN11, RET, RPS6KA1, RPS6KA4, RPS6KA5, RPS6KB1, SOCS1, SPEG, SRC, SRPK2, STK11, STK24, STK25, STK3, STK39, STK4, TAF1, TGFBR1, TRIB3,
TRIO, TUBB4B, YWHAB, YWHAE, YWHAQ, YWHAZ
